# Zscan4b (zinc finger and SCAN domain containing 4B)

Organism: Mus musculus
Source: TransmiR v3, ChIP-seq

Level 1: binding at a predicted promoter (1):
- mmu-mir-6236
